Organism: Homo sapiens
Source: Orphanet rare diseases and associated genes

Associated genes (1):
- PEX6 (peroxisomal biogenesis factor 6): disease-causing germline mutation(s), PMID:26669662

Disease: Autosomal recessive spinocerebellar ataxia-blindness-deafness syndrome
A rare autosomal recessive syndromic cerebellar ataxia characterized by the association of early-onset cerebellar ataxia with hearing loss and blindness. Patients may also present demyelinating peripheral motor neuropathy. Cerebral MRI shows alterations of the cerebellar white matter without cerebellar atrophy.
Identifier: ORPHA:95433
Parent terms: is a Peroxisomal disease; is a Neurometabolic disease; is a Autosomal recessive metabolic cerebellar ataxia
